# Creb3l1 (cAMP responsive element binding protein 3-like 1)

Organism: Mus musculus
Source: RegNetwork

Targets (32):
- Camk4 (calcium/calmodulin-dependent protein kinase IV)
- Prkaca (protein kinase, cAMP dependent, catalytic, alpha)
- Pcna (proliferating cell nuclear antigen)
- Akt1 (Akt serine/threonine kinase 1)
- Akt3 (Akt serine/threonine kinase 3)
- Prkacb (protein kinase, cAMP dependent, catalytic, beta)
- Mcl1 (myeloid cell leukemia sequence 1)
- Akt2 (Akt serine/threonine kinase 2)
- Ep300 (E1A binding protein p300)
- Mitf (melanogenesis associated transcription factor)
- Mapk3 (mitogen-activated protein kinase 3)
- Crebbp (CREB binding protein)
- Camk2g (calcium/calmodulin-dependent protein kinase II gamma)
- Arc (activity regulated cytoskeletal-associated protein)
- Pdyn (prodynorphin)
- Crh (corticotropin releasing hormone)
- Daxx (Fas death domain-associated protein)
- Ppp1cb (protein phosphatase 1 catalytic subunit beta)
- Camk2d (calcium/calmodulin-dependent protein kinase II, delta)
- Aqp2 (aquaporin 2)
- Fosb (Fos B proto-oncogene, AP-1 transcription factor subunit)
- Npy (neuropeptide Y)
- Camk2b (calcium/calmodulin-dependent protein kinase II, beta)
- Gsk3b (glycogen synthase kinase 3 beta)
- Ppp1ca (protein phosphatase 1 catalytic subunit alpha)
- Ppp1cc (protein phosphatase 1 catalytic subunit gamma)
- Mapk1 (mitogen-activated protein kinase 1)
- Fos (Fos proto-oncogene, AP-1 transcription factor subunit)
- Bdnf (brain derived neurotrophic factor)
- Camk2a (calcium/calmodulin-dependent protein kinase II alpha)
- Bcl2 (B cell leukemia/lymphoma 2)
- Prkx (protein kinase, X-linked)
